Organism: Homo sapiens
Source: Harmonizome dataset Rummagene Transcription Factor Associations 2026
Set type: transcription factor
Association: gene-transcription factor associations from automated text-mining of biomedical literature
Measurement: association by text-mining

Genes (20):
- TMEM35B (transmembrane protein 35B)
- ZIM3 (zinc finger imprinted 3)
- ZMAT4 (zinc finger matrin-type 4)
- ZNF132 (zinc finger protein 132)
- ZNF135 (zinc finger protein 135)
- ZNF154 (zinc finger protein 154)
- ZNF157 (zinc finger protein 157)
- ZNF208 (zinc finger protein 208)
- ZNF221 (zinc finger protein 221)
- ZNF229 (zinc finger protein 229)
- ZNF354C (zinc finger protein 354C)
- ZNF366 (zinc finger protein 366)
- ZNF382 (zinc finger protein 382)
- ZNF385B (zinc finger protein 385B)
- ZNF418 (zinc finger protein 418)
- ZNF474 (zinc finger protein 474)
- ZNF536 (zinc finger protein 536)
- ZNF560 (zinc finger protein 560)
- ZNF667 (zinc finger protein 667)
- ZNF676 (zinc finger protein 676)

Gene set: PMC7616986-EMS181817-supplement-Supplemenatry_tables.pdf-773-ZIM2_AS1_ZIM2
Study: PMC7616986
